# GRHL3 (grainyhead like transcription factor 3)

Organism: Homo sapiens
Source: ChEA3 tissue library, retina
Content: genes co-expressed with the factor in samples of this tissue

Co-expressed genes (300):
NECTIN4, SLC6A14, TMPRSS11E, ALDH3B2, STEAP4, SLCO2A1, GJB4, PAX3, KLK13, MRC1, VSIG4, SAA2, SBSN, COMP, KRT78, CDC50B, C2CD4A, RASSF6, MUC5AC, IDO1, GSDMC, ITGB2, GJA4, PRG4, CRYBG2,
ITGB6, LIM2, SACK1C, SERPINB11, ASB11, IGHA1, DAPP1, MUC15, KLK7, XPNPEP2, IGKJ2, TMPRSS11D, DPT, IGHV5-51, TP63, STAB1, C1QA, TMPRSS4, KRT1, C1QTNF1, C1QC, HP, FAT2, LPAR5, IL1R2,
CERS3, DUOX1, EPHA1, IL36G, TNN, TNFRSF1B, RAB25, NFAM1, SIGLEC12, MAPK13, FAM3B, IGLV2-23, IGLV1-47, CTSS, ATP8B4, VSTM4, IRF6, SLC15A5, GSTA9P, IGLC2, SCUBE2, USP17L15, AIF1, DENND2C, BPIFA3,
IGLV3-1, MTCO3P42, CEACAM5, KIR2DL1, RP11-989E6.11, PATE3, GGT5, CAPN13, CDC27P3, APOBEC3A, CYBB, MCEMP1, MTND1P9, IGKV2D-28, SUN5, KYNUP3, CLEC2A, SCUBE1, AC115283.1, LRG1, RP1-81D8.4, APCDD1, ACE2, KLK14, WAS,
AC084121.17, OR4K3, PRKAR1AP1, LRRC37A11P, MS4A1, C1QB, TRIM60P19, MTND2P39, MTND2P15, FOXI2, MTCYBP12, RP11-279O22.1, OR4A5, UGT3A1, MUC21, RP11-17M15.2, IGLV2-14, OR7E121P, CYP2G1P, TRPV6, DMP1, RP11-511P7.4, IGLV2-11, OR7A10, IPCEF1,
MTND2P31, CTD-3105H18.14, ACSM1, HNRNPA3P9, ACSBG2, ACP3, VNN2, OR7E129P, RP11-313I2.7, DEFB108A, TMPRSS15, NAA11, MPZL2, TXNDC2, MTCO1P31, RP11-101E19.7, CD163, TNS4, TMED11P, MTCYBP11, MTCYBP3, MIP, FPR2, MTND1P35, RNF152,
CEACAM7, AC115115.4, MTND5P12, POM121L3P, RP11-331O9.2, MTND5P29, CD74, NR4A2, ADAM2, ANKRD22, MTATP6P13, SRRM1P3, CYP4B1, PADI4, ASB2, C16orf78, GTF2IP7, MTND4P27, PDLIM1P2, RP11-178C3.6, RP11-304C12.4, IGHV3-11, RP11-1217F2.19, MTND6P10, IGHV3OR15-7,
CYP2C18, PTPN7, AC015922.5, MTND5P7, RP11-449H3.1, RP11-1109M24.14, IGHG3, SLC15A1, BNIPL, ARGFXP2, OR10Q2P, MTND3P7, RP11-463C8.5, HSPA8P13, ZNF804B, LRIG3, DEFB129, MTCO2P17, HSD3B1, MMP20, OR5BE1P, ERP27, BEND2, PLD1, HNRNPA3P11,
NLRP12, RP11-1016B18.1, MTND4LP1, MTND4P33, GRIP2, TRAV9-2, MMP3, IGHV1-12, TRIM51FP, DNM1P34, RP11-452D2.2, HMGB3P18, MTCO2P24, ANXA8L1, TYROBP, ADIPOQ, IFNG, OOSP2, RP11-79M21.3, AC140725.7, TRIM15, SERPINB4, MTCO3P5, CFAP97D1, RP11-328C8.2,
CARD17P, ARHGAP30, CSTL1, OR4A11P, NCF1, CXorf51B, MTND6P15, RP11-864N7.1, OR7E10P, C8A, MTATP6P31, DAO, IGHV3-73, RP11-69H7.2, MTND4P17, MLANA, RP11-15B24.5, LGSN, PABIR3, RPL23AP66, ITPRID1, IQCF5, OR4C7P, RAB6C-AS1, CRTAM,
LYPD4, C17orf78, PDZD9, PRRG4, RP11-797H7.1, CDNF, RP11-16E18.1, MTND4LP3, TRIM72, S100A8, MTND5P19, HSPD1P3, TERB1, GGT6, FAM182B, SPIB, RP11-510I21.1, NCKAP1L, AC005077.8, PRELP, TRBV14, ZBTB7C, OR2T7, RP11-44F21.4, RP11-629F19.1,
OR2B11, CAGE1, VAV1, MTND3P2, OR7E62P, SPATA31G1, GOLGA6L1, CTD-2557P19.4, TRDJ2, RP11-696N14.3, CYP2A13, NBPF6, OR5AM1P, RP11-146P2.1, RPL36P16, MTND1P4, NR1H4, MTND2P9, RP11-461G12.2, RP11-512F24.1, EXD1, CYP2AB1P, RP11-344N17.15, DAPK2, SEMG2
